Organism: Pseudomonas aeruginosa PAO1
Source: Gene Ontology annotations
Aspect: biological process
Evidence codes: IBA biological aspect of ancestor

Genes annotated directly (2):
- braD (branched-chain amino acid ABC transporter permease BraD): involved in, IBA
- PA4912 (branched-chain amino acid ABC transporter): involved in, IBA

GO term: L-leucine import across plasma membrane
The directed movement of L-leucine from outside of a cell, across the plasma membrane and into the cytosol.
Identifier: GO:1903801
Synonyms: L-leucine import into cell; leucine uptake
Parent terms: is a L-leucine transport; is a amino acid import across plasma membrane; is a L-alpha-amino acid transmembrane transport
